microRNA set: GO0000978 rna polymerase ii core promoter proximal region sequence specific dna binding
Species: Rattus norvegicus
Database: miEAA, miRWalk GO mature

microRNAs (1):
- rno-miR-450a-5p
